benign familial infantile seizures 5
Saccharomyces cerevisiae S288C, Alliance of Genome Resources disease annotations

A benign familial infantile epilepsy that is characterized by afebrile partial complex or generalized tonic-clonic seizures occurring between 3 and 12 months of age with a good response to medication and no neurologic sequelae and that has material basis in mutation in the SCN8A gene on chromosome 12q13.

Identifier: DOID:0081118
Synonyms: benign familial infantile convulsions 5; BFIC5; BFIS5
Parent terms: is a autosomal dominant disease; is a benign familial infantile epilepsy
Evidence codes: IEA electronic annotation

Associated genes (1):
- CCH1 (calcium channel protein CCH1): implicated via orthology, IEA based on SCN8A (Hsa)
